long-chain fatty-acyl-CoA catabolic process (GO:0036116)
Homo sapiens, miEAA, GO Annotations indirect mature

microRNAs (4):
- hsa-miR-1229-3p
- hsa-miR-155-5p
- hsa-miR-18a-3p
- hsa-miR-324-3p
